# Craniofacial and skeletal defects

Organism: Homo sapiens
Source: Enrichr library Rare Diseases GeneRIF ARCHS4 Predictions
Set type: genes associated with a disease
Resource: https://www.ncbi.nlm.nih.gov/gene/about-generif

Genes (200):
ABCC1, ABL1, ACIN1, ACTN1, ACTN4, ADGRA2, AKT1, AKT1S1, ANKRD52, AP3D1, ARHGAP35, ARHGEF17, ATN1, ATXN2L, BAG6, BCAR1, BCL9L, BLTP2, CALR, CAPN2, CAPNS1, CARM1, CAVIN1, CCND1, CD151,
CDC42BPB, CDC42EP1, CENPB, CHPF, CHPF2, CIC, CKAP4, CLPTM1, CNOT12, COL12A1, COL16A1, COL1A1, COL5A1, COL6A1, COL6A2, CRIM1, CRTAP, CTNNA1, CTNND1, DAG1, DAPK3, DVL3, EFEMP2, EHD2, EIF4G1,
EMILIN1, ERF, ERGIC1, EVC, EXOC7, EXT1, FAM120A, FAM168B, FGFRL1, FKBP10, FLII, FLNA, FLNB, FN1, FRMD6, FSTL1, GALNT2, GANAB, GATAD2A, GBF1, GCN1, GPC1, GPR107, GTF3C1, HCFC1,
HDLBP, HEG1, HMGXB3, HNRNPUL1, HTT, HUWE1, INF2, INPPL1, INTS1, IRS1, ITGB1, ITGB5, KDM5C, KHSRP, KIRREL1, LAMB1, LAMB2, LAMC1, LASP1, LMNA, LMNB2, LOXL2, LRP1, LRP10, LRP5,
LRRC59, LZTS2, MARVELD1, MBTPS1, MGAT4B, MMP14, MOGS, MPRIP, MRC2, MXRA8, MYH9, MYO1C, MYOF, NACC1, NCOR2, NDST1, NFE2L1, NIBAN2, NID1, NOMO1, NOP9, NOTCH2, NUMA1, P4HB, PARVA,
PCNX3, PDLIM7, PHRF1, PIEZO1, PKD1P1, PKM, PLOD1, PLXNA1, PLXNB2, POFUT2, POLR2A, PRKCSH, PRPF8, PRR12, PRRC2A, PRRC2B, PTBP1, PTK7, PTPN23, PXDN, RAB11FIP5, RAD23B, RAI1, RHBDF1, RP11-958N24.1,
RRBP1, SBF1, SCAF1, SCARF2, SCRIB, SDF4, SEC16A, SEC61A1, SELENON, SEPTIN9, SERPINH1, SH3BP4, SH3PXD2A, SH3PXD2B, SHC1, SKI, SLC12A4, SLC39A7, SLC4A2, SMG5, SMTN, SNX33, SRCAP, SRRM2, STRN4,
SUPT6H, SURF4, SYDE1, SZRD1, TAOK2, TBC1D9B, TEAD1, TFE3, TIMP2, TLN1, TMEM184B, TNRC18, TPM4, TRAM2, TRIO, TRRAP, TTYH3, U2AF2, UBA1, UBR4, UPF1, VASN, WDR1, ZC3H7B, ZDHHC5
